GO term: CTP salvage
Species: Sus scrofa
Database: Gene Ontology annotations
Description: Any process which produces cytidine 5'-triphosphate (CTP) from derivatives of it, without de novo synthesis.
Identifier: GO:0044211
Synonyms: CTP biosynthetic process via salvage pathway; cytidine 5'-triphosphate salvage
Parent terms: is a CTP biosynthetic process; is a pyrimidine ribonucleotide salvage
Aspect: biological process
Evidence codes: IEA electronic annotation

Genes annotated directly (3):
- UCK1 (uridine-cytidine kinase 1): involved in, IEA
- UCK2 (uridine-cytidine kinase 2): involved in, IEA
- UCKL1 (uridine-cytidine kinase 1 like 1): involved in, IEA
